electron transport chain
Nakaseomyces glabratus CBS 138, Gene Ontology annotations

A process in which a series of electron carriers operate together to transfer electrons from donors to any of several different terminal electron acceptors.

Identifier: GO:0022900
Parent terms: is a generation of precursor metabolites and energy
Child terms with annotated genes: respiratory electron transport chain (12); P450-containing electron transport chain (1)
Aspect: biological process
Evidence codes: IEA electronic annotation

Genes annotated directly (2):
- CAGL0G06402g: acts upstream of or within, IEA
- SDH1: acts upstream of or within, IEA

Further genes annotated to more specific terms (13):
ATP3, CYC1, COX3, CAGL0H00660g, COX12, COX2, ATP22, cytB, CAGL0M10549g, COX1, CAGL0I04136g, CAGL0G10153g, CAGL0L06204g
